# Chaf1b (chromatin assembly factor 1, subunit B)

Organism: Mus musculus
Source: ChIP-Atlas target genes
Method: ChIP-seq peaks within 1 kb of the transcription start site, averaged over public experiments; at most 1,000 genes are listed

Genes ranked by mean peak score (1000):
Rps29, Oasl1, Sspn, Hjurp, A730008H23Rik, Kmt2a, Asmt, Skic2, Nelfe, Mob4, Adnp, Cltc, Crebzf, Gorasp2, Calm3, Nsfl1c, Usp3, Ctnnb1, Mtres1, U2surp, Iqch, Aagab, Prmt3, Mrpl30, Mitd1,
Ppp1ccb, Ppp1cc, Eps15, Pet117, Kat14, Ppm1a, Xpo6, Nfat5, Bptf, Vdac3, Diaph1, Vamp4, Tut7, Tcf12, Slc39a13, Hdgf, Ube2n, Cyth1, Zfp341, Zfp706, Mtf2, Dnajc10, Actr3, Tcte3, Dynlt2a2,
Dynlt2a3, Ermard, Slc35a1, Sh3glb1, Cnpy3, Kmt2c, Tpmt, Rmnd1, Kdm1b, Ddx20, Dcph1, Scaf11, Exosc8, Alg5, Nup153, Nme1, Naa40, Kras, Icmt, Depdc5, Wipi2, C9orf72, Kifc5b, Gdpgp1, Cib1,
Osbpl8, Fam219a, Dnai1, Ppp3r1, Adrm1, Cfap20, Atg5, Wwp1, Tab1, Psmd3, Ccnh, Vcf1, Mtnap1, Chd8, Nudt9, Strn, Gne, Supt4a, Heatr5a, Kansl3, Dot1l, Ermardl2, Pten, Tsn, Cenpu,
Smim8, Ropn1l, C2cd5, Sec31a, Rabl2, Chmp7, Otud6b, Dazl, Celf1, Casc3, Rer1, Morn1, Erlin2, Get4, Ddost, Uspl1, Ran, Mterf1a, Morc3, Zc3h18, Nop2, Lcorl, Cpsf1, Yars1, Ube2f,
S100pbp, Dnajb1, Atxn2l, Raf1, Chmp6, Mettl9, Zc3h6, Tjp3, Rps3a1, Mmaa, Mfsd8, Usp12, Nipsnap2, Kri1, Tpm1, Rnf149, Mrps23, Mia2, Rbx1, Zbtb2, Serf2, Rock1, Pabpc4, Mtmr14, Gan,
Dpy19l4, Bltp2, Upf1, Cyrib, Tmem267, Nampt, Haspin, Rwdd1, Pcid2, Cul4a, Ube2q1, Tsnax, Tdp2, Per2, Esyt2, Acot13, Plekhf2, Birc5, Ythdf2, Sde2, Psma6, Pkm, Sympk, Prkag1, Foxa3,
Fbxw7, Eprs1, Cep63, Anapc13, AW549877, Wdr1, Taf3, Thrap3, Tmem65, Rbsn, Mtmr6, Golga5, Ints15, Cep85, Zfp148, Asb6, Spty2d1, Mrpl39, Rrp15, Naa60, Msh6, Wwox, Usp28, Tpk1, Tnfaip3,
Eif4g1, Dus1l, Txnl4b, Sumo2, Slain2, Epn1, Dhx38, Carm1, Adss, Tent4a, Npm2, Naaa, Med23, Insig1, Usp36, Rabgef1, Gtf2e2, Amdhd2, Zmym6, Trappc10, Rfk, Phf7, Nfe2, Hexim2, Cyren,
Ccdc126, Bap1, Wdr43, Socs2, Get1, Cpt2, Ptcd1, Pdcd5, Cpsf4, Tbc1d7, Srp19, Gfpt1, Dip2b, Cops7a, Cog2, Tmem60, Ppm1l, Phtf2, Epg5, Cdk5rap2, Ccdc88a, Zfat, Phospho1, Lpcat4, Ccdc85c,
Bambi, Akirin1, Ywhah, Tmem123, Rab11fip1, Ppat, Paics, Mcl1, Hnrnpd, Rasa1, Rab3ip, Kctd5, Hibch, Dhx16, Aco1, Wdr75, Ptpn1, Lrp11, Drap1, Adam10, AI837181, Trmt2a, Ranbp1, Nbeal1, Fam220a,
Cenps, Srrd, Snx5, Rad23b, Mgme1, Mfap3l, Ing4, Hps4, Fam53a, Dhodh, Cutc, Cox15, Actn4, Zfp219, Spata1, Sfr1, Rnf14, Rev1, Mtch2, Mindy2, Gng5, Gmcl1, Cstf1, Cc2d1b, Aurka,
Usp32, Pdik1l, Calm2, Zfp41, Smarcd2, Shoc2, Sart3, Rps20, Rnf139, Jund, Iscu, Hspe1, Hspd1, Dhx36, Calm1, Bbip1, Trnau1ap, Pxn, Ppp6r1, Dtwd2, Cdc34, Vps29, Slc39a6, Rad9b, Mex3b,
Fem1c, Elp2, Dohh, Cep295, Snx18, Secisbp2, Scrib, Rasal2, Ost4, Dhrs11, Api5, Ankle2, Zfp609, Sowahc, Septin10, Rcan1, Ikzf5, Hbs1l, Cap1, Acadsb, Zcwpw2, Trip12, Rnf220, Fbxo36, Fam98a,
Ccne1, Azi2, Ube2d2a, Tpt1, Rnf115, Rbbp6, Prkab1, Polr3c, Gnpnat1, Gclm, Aspscr1, Arl5a, Tmem167b, Miso1, A130010J15Rik, Trim24, Ocel1, Fbxo3, Dgkz, Dclre1c, Aebp2, 4931422A03Rik, Zfp560, Zbtb40, Uchl5,
Ro60, Ric1, Psmd8, Pkn2, Ndel1, Klhl21, Ikbip, Exoc7, Arpc2, Apaf1, Slc26a6, Nfyb, Mbd2, Golga7, Flywch1, Erich1, Creld2, Ccdc171, Birc2, Alg12, Wasl, Sec61a1, Med4, Ippk, Fitm2,
Utp25, Tsc22d2, Noc2l, Necap1, Med17, Laptm5, Fam3c, Utp3, Taf9, Rhot1, Rad17, Ppa1, Mapkapk5, Lamp1, Atp6v1c1, Ap1g1, Ak6, Washc4, Urb2, Tmem242, Tfg, Taf5l, Scaf8, Pold3, Map3k2,
Hspa4, Hint3, Cetn3, Abcf1, Sfxn1, Myl6b, Atp1a3, Asah1, Wdr41, Tmem183a, Slc36a1, Serac1, Pcgf3, Orc5, Gtf2h5, Gars1, Dnajb9, Ccny, Odad1, Snx8, Sik2, Kctd2, Ist1, Dgcr8, Copg1,
Atp5pd, Adk, Zfp62, Wdfy2, Tmem170b, Srsf10, Pole4, Mylip, Slc61a1, Fkbp1a, Dnaja1, Agl, Zfpl1, Tmem39a, Smad6, Ski, Safb2, Safb, Nsmce3, Nfxl1, Mycbp2, Med26, Glrx3, Cdca5, Atp6v0b,
Arl8b, Arih1, Ap1ar, Uvssa, Spring1, Spi1, Rnft2, Ppp4r3b, Pkd1, Mapk8, Emc7, Cd164, Snrpd3, Rab3gap2, Kdm3b, Hpf1, Gucd1, Abcb9, Usp20, Tacc1, Slc25a39, Ranbp2, Ndufs2, Gpcpd1, Cnot10,
BC005624, Zfp568, Tmbim4, Ppp1cb, Nmt2, Mysm1, Man2c1, AI413582, Ssbp2, Smchd1, Slc39a3, Rab33b, Picalm, Micu1, Drg2, Dph1, Dhx8, Add1, Tspyl1, Ptp4a2, Ppip5k2, Pja2, Gpn3, Gin1, Fam216a,
Degs1, Atad2, Sf3b1, Sec62, Rrm1, Mthfd1l, Kif23, Hnrnpdl, Enoph1, Zfp768, Usp31, Tfeb, Stxbp3, Rnf166, Rab5if, Ing5, Igf1r, Dhx15, Dclre1b, Ctu2, Cdc73, Ap4b1, Acad9, Xkr8, Wiz,
Tarbp2, Shld2, Rtf2, Rpl37, Optn, Nsmce1, Map3k12, Gspt1, Glud1, Gatd3a, Aasdh, Thoc1, Rffl, Pkn3, Phb2, Pgam5, Ints6, Hps5, Gtf2h1, Emg1, C1galt1, Zdhhc20, Tomm20, Stag1, Mterf1b,
Maz, Mapk14, Klf2, Gipc1, E4f1, Dvl3, Crocc, Caap1, Atp9b, Tex30, Srd5a3, Sirt1, Pxk, Prkdc, Mrps16, Mcm4, Bend3, Atrn, Anln, Abhd1, Abcf2, Matcap2, Zfp428, Zbtb26, Vps26c,
Uap1, Toe1, Ssbp1, Slc35a5, Raly, Rabgap1, Prdm4, Polr2m, Odc1, Mutyh, Invs, Erp44, Ddx42, Chaf1b, Cdk5rap1, Ccdc47, Atg3, Akap1, Washc5, Unc13a, Tbl2, Smad5, Shprh, Ptcd2, Prmt7,
Ppp4r3a, Otud7b, Nup107, Nsmce2, Mrps27, Mki67, Kbtbd3, Eif5a2, Eif4a1, Dcaf10, Cnot11, Aasdhppt, Ubqln4, Tom1, Whr1, Pknox1, Mrps2, Mettl1, Med6, Lig4, Lamtor2, Gtf2f1, Ermardl1, Eef1akmt3, Dxo,
Cdc42se2, Atp7a, Atp2b1, Utp14b, Tubg1, Ss18l1, Sav1, Retreg3, Rbm6, Psma7, Pds5b, Notch2, Mycbp, Gnb2, Eif1, Dbnl, Cfap97, Acsl3, Zfp236, Zfand3, Vps28, Txn1, Tfb2m, Tcf4, Slc35e3,
Ltbr, Klhl36, Cnst, Ccar2, Armc5, Ablim2, Zfp696, Wdr20, Vps4a, Uqcc1, Ube2e3, Tor1aip2, Tor1aip1, Susd6, Stub1, Srsf2, Slc25a16, Rac1, Pygl, Pdlim5, Pacs1, Ndst2, Mief1, Mfsd11, Mef2a,
Hmox1, Dnajc11, Coa6, Chlsn, Zgpat, Zc3h15, Vti1b, Ube3c, Ttc4, Rfc4, Ppp1r21, Polg, Mien1, Mcoln1, Klhdc8b, Ilf3, Gsr, Fbxo7, Ddx47, Ctnnbl1, Chic2, Ccdc71, Capza2, B3galnt2, Atp8a1,
Arfrp1, Tamm41, Seh1l, Rptor, Mon2, Lims1, Ilrun, Btbd8, Atg7, Arf6, Angel1, Ube4b, Tsc1, Tprkb, Srsf4, Slf2, Rab22a, Pwp2, Nat8f1, Myo9b, Lrp6, Kifap3, Inpp5a, Haus8, Ergic3,
Dennd10, D16Ertd472e, 6430550D23Rik, Slc25a32, Pex3, Nek3, Mrpl45, Echs1, Dcp1b, Dcaf13, Adat2, Acadm, Tcf25, Snx27, Snx1, Sh3gl1, Mtmr10, Lsm6, Lipt2, Hat1, Cyp51, Ciz1, Cherp, Ark2n, Ubr5,
Rpl34-ps1, Rpl34, Rab11b, Pxylp1, Pabpc1, Noc4l, Myorg, Frg2f1, Foxj3, Fkbp3, Ddx51, Chmp5, Bsg, Bag1, Atad2b, Acvr1b, Zc3h14, Ube2b, Tmem80, Sypl1, Septin2, Polk, Ndufb5, Mrpl47, Mkrn2,
Map3k4, Limk1, Irf2, Hdlbp, Deaf1, Clcc1, Cert1, Cep43, Cebpa, Ccdc88c, Arfgef1, Adipor1, Abhd11, Vamp3, Ugcg, Snrpa1, Sft2d1, Pop4, Nutf2, Gpr155, Dnajc13, Dipk1a, Cpeb4, Chrac1, Atxn7l2,
Trappc2b, Ubr7, Ube2j2, Tmem59, Tfip11, Tceanc2, Sh2b3, Rpl22, Rnf7, Rfx2, Reps1, Psmb2, Polr3f, Pitpnb, Nrep, Lactb2, Gon7, Gm20604, Faf1, Efcab14, Dzank1, Atr, 1700065D16Rik, Zfp408, Ypel3,
Vars1, Usp8, Sphk2, Slc37a4, Sdad1, Rrp9, Rpl18, Rpia, Parp3, Paqr3, Nup133, Msh3, Mnt, Lsm11, Kpnb1, Fancl, Eif4e2, Dpp9, Dlgap4, Dhfr, Ddx59, Ddx24, Dcp1a, Dbi, D17H6S56E-5,
Ctnnbip1, Cd2bp2, Ccdc107, Baiap2, Anks3, 9430015G10Rik, Dnaaf8, 3110009E18Rik, Trap1, Tomt, Tmem33, Tmed2, Sun1, Srsf1, Setd5, Rdh14, Rab1a, Qdpr, Pura, Nsun6, Lamtor1, Itprid2, Gpr146, Cox5a, Cmtr1,
Cds2, Arl5b, Anxa5, Ahi1, 1810062G17Rik, Ubxn1, Timm22, Srebf1, Pa2g4, Nop9, Herpud2, Fam227b, Dtwd1, Dhrs1, Ciao3, Cdk7, Brf1, Auh, Ap5z1, Ankrd37, Ahcyl1, Aacs, Zfp639, Trappc9, Stard9,
Spns1, Snx17, Slc25a3, Psmd7, Phf12, Pcf11, Nop14, Mtfr1l, Mios, Hsp90aa1, Hnrnpf, Grk4, Eif2b4, Cstf2, Zfp276, Wtap, Wdr53, Vps9d1, Trmt10c, Tifab, Tagap1, Snap29, Rpl27a, Rbm25, Psmd9,
Pigm, Pi4ka, Pex5, Neurl4, Nceh1, Mt1, Kxd1, Iffo2, G2e3, Fbxo45, Ehd1, Dnajc16, Cactin, Atl2, Amz2, 2810408A11Rik, Wdr70, Ubxn4, Tsga10, Trim25, Ssna1, Rpl9, Rnps1, Rad21, R3hdm2,
Ptges3, Ola1, Nt5c3, Net1, Ncam1, Mrps7, Maml3, Lias, Htra2, Gna13, Gga3, Dgat1, Ddx39b, Ctcf, Atf7ip, Anapc2, Znrf3, Tmem19, Thumpd3, Srrm2, Pds5a, Orc4, Oga, Nolc1, Nfx1
